# response to nutrient (GO:0007584)

Organism: Mus musculus
Source: miEAA, GO Annotations indirect mature

microRNAs (35):
- mmu-miR-10a-5p
- mmu-miR-10b-5p
- mmu-miR-1199-5p
- mmu-miR-1224-5p
- mmu-miR-124-3p
- mmu-miR-129-5p
- mmu-miR-132-3p
- mmu-miR-136-5p
- mmu-miR-149-5p
- mmu-miR-15a-5p
- mmu-miR-188-5p
- mmu-miR-1896
- mmu-miR-1903
- mmu-miR-24-3p
- mmu-miR-26a-5p
- mmu-miR-298-5p
- mmu-miR-3062-5p
- mmu-miR-3064-5p
- mmu-miR-3072-3p
- mmu-miR-3082-5p
- mmu-miR-3085-3p
- mmu-miR-3110-5p
- mmu-miR-339-5p
- mmu-miR-370-3p
- mmu-miR-425-5p
- mmu-miR-5101
- mmu-miR-5125
- mmu-miR-653-5p
- mmu-miR-666-3p
- mmu-miR-706
- mmu-miR-709
- mmu-miR-7b-5p
- mmu-miR-876-5p
- mmu-miR-9-5p
- mmu-miR-99b-5p
